# mir484

Organism: Homo sapiens
Source: Harmonizome dataset GeneRIF Biological Term Annotations
Set type: biological term
Association: gene-biological term associations from literature-supported statements describing functions of genes
Measurement: association by literature curation

microRNA 484. microRNAs (miRNAs) are short (20-24 nt) non-coding RNAs that are involved in post-transcriptional regulation of gene expression in multicellular organisms by affecting both the stability and translation of mRNAs. miRNAs are transcribed by RNA polymerase II as part of capped and polyadenylated primary transcripts (pri-miRNAs) that can be either protein-coding or non-coding. The primary transcript is cleaved by the Drosha ribonuclease III enzyme to produce an approximately 70-nt stem-loop precursor miRNA (pre-miRNA), which is further cleaved by the cytoplasmic Dicer ribonuclease to generate the mature miRNA and antisense miRNA star (miRNA*) products. The mature miRNA is incorporated into a RNA-induced silencing complex (RISC), which recognizes target mRNAs through imperfect base pairing with the miRNA and most commonly results in translational inhibition or destabilization of the target mRNA. The RefSeq represents the predicted microRNA stem-loop. [provided by RefSeq, Sep 2009] (NCBI Entrez Gene Database, 619553)

Genes (5):
MIR642A, MIR484, VEGFB, MIR217, KDR
